Organism: Homo sapiens
Source: Enrichr library BioPlex 2017
Set type: proteins that physically interact with the named protein or belong to its complex
Resource: http://bioplex.hms.harvard.edu/

Genes (23):
- CTDP1 (CTD phosphatase 1)
- GPN1 (GPN-loop GTPase 1)
- GPN3 (GPN-loop GTPase 3)
- LMO2 (LIM domain only 2)
- MED26 (mediator complex subunit 26)
- MED30 (mediator complex subunit 30)
- PIH1D1 (PIH1 domain containing 1)
- POLR2A (RNA polymerase II subunit A)
- POLR2B (RNA polymerase II subunit B)
- POLR2C (RNA polymerase II subunit C)
- POLR2D (RNA polymerase II subunit D)
- POLR2E (RNA polymerase II, I and III subunit E)
- POLR2H (RNA polymerase II, I and III subunit H)
- POLR2I (RNA polymerase II subunit I)
- POLR2J (RNA polymerase II subunit J)
- POLR2L (RNA polymerase II, I and III subunit L)
- POLR2M (RNA polymerase II subunit M)
- RECQL5 (RecQ like helicase 5)
- RPAP2 (RNA polymerase II associated protein 2)
- RPRD1A (regulation of nuclear pre-mRNA domain containing 1A)
- RPRD1B (regulation of nuclear pre-mRNA domain containing 1B)
- RPRD2 (regulation of nuclear pre-mRNA domain containing 2)
- SCAF1 (SR-related CTD associated factor 1)

Gene set: POLR2G
